# Epithelial cells, Endoderm cells

Organism: Mus musculus
Source: singleCellBase
Tissue: Endoderm cells

Markers, PMID 33106598 (4):
Cxcr4 Epcam Foxa1 Foxa2

Markers, PMID 33106598 (1):
- Epcam (epithelial cell adhesion molecule)

Subtypes: Endoderm epithelial cells
Papers: Single-cell patterning and axis characterization in the murine and human definitive endoderm
